microRNA set: Nr3c1
Species: Mus musculus
Database: miEAA, TransmiR Transcription factors precursor

microRNAs (702):
mmu-let-7a-2 mmu-let-7b mmu-let-7c-2 mmu-let-7e mmu-let-7f-2 mmu-let-7g mmu-let-7i mmu-let-7k mmu-mir-100 mmu-mir-101a mmu-mir-101b mmu-mir-101c mmu-mir-103-1 mmu-mir-103-2 mmu-mir-106b mmu-mir-107 mmu-mir-1191b mmu-mir-1192 mmu-mir-1193 mmu-mir-1195 mmu-mir-1198 mmu-mir-1199 mmu-mir-12178 mmu-mir-12180 mmu-mir-12181
mmu-mir-12184 mmu-mir-12185 mmu-mir-12186 mmu-mir-12187 mmu-mir-12188 mmu-mir-12191 mmu-mir-12192 mmu-mir-12193 mmu-mir-12194 mmu-mir-12196 mmu-mir-12197 mmu-mir-12198 mmu-mir-122 mmu-mir-12201 mmu-mir-12202 mmu-mir-12205 mmu-mir-122b mmu-mir-1249 mmu-mir-125a mmu-mir-125b-1 mmu-mir-126a mmu-mir-128-1 mmu-mir-129-2 mmu-mir-1291 mmu-mir-1306
mmu-mir-130a mmu-mir-130c mmu-mir-132 mmu-mir-133a-1 mmu-mir-139 mmu-mir-143 mmu-mir-145a mmu-mir-146a mmu-mir-146b mmu-mir-147 mmu-mir-148a mmu-mir-148b mmu-mir-150 mmu-mir-151 mmu-mir-152 mmu-mir-15a mmu-mir-15b mmu-mir-16-1 mmu-mir-16-2 mmu-mir-1668 mmu-mir-17 mmu-mir-181a-1 mmu-mir-181b-1 mmu-mir-182 mmu-mir-183
mmu-mir-1839 mmu-mir-1843a mmu-mir-1843b mmu-mir-185 mmu-mir-186 mmu-mir-188 mmu-mir-1892 mmu-mir-1893 mmu-mir-1894 mmu-mir-1896 mmu-mir-1898 mmu-mir-18a mmu-mir-1900 mmu-mir-1902 mmu-mir-1903 mmu-mir-1904 mmu-mir-1905 mmu-mir-1907 mmu-mir-190a mmu-mir-191 mmu-mir-192 mmu-mir-1927 mmu-mir-1928 mmu-mir-1929 mmu-mir-1930
mmu-mir-1931 mmu-mir-1932 mmu-mir-1933 mmu-mir-1934 mmu-mir-1938 mmu-mir-194-1 mmu-mir-194-2 mmu-mir-1942 mmu-mir-1943 mmu-mir-1945 mmu-mir-1946b mmu-mir-1947 mmu-mir-1948 mmu-mir-1949 mmu-mir-1950 mmu-mir-1951 mmu-mir-1953 mmu-mir-1954 mmu-mir-1955 mmu-mir-1956 mmu-mir-1958 mmu-mir-195a mmu-mir-1960 mmu-mir-1962 mmu-mir-1964
mmu-mir-1966 mmu-mir-1967 mmu-mir-1968 mmu-mir-196a-1 mmu-mir-1970b mmu-mir-1970c mmu-mir-1981 mmu-mir-1982 mmu-mir-199a-1 mmu-mir-199a-2 mmu-mir-19a mmu-mir-19b-1 mmu-mir-1a-2 mmu-mir-1b mmu-mir-203 mmu-mir-203b mmu-mir-204 mmu-mir-207 mmu-mir-20a mmu-mir-210 mmu-mir-211 mmu-mir-212 mmu-mir-2137 mmu-mir-2139 mmu-mir-214
mmu-mir-215 mmu-mir-216c mmu-mir-217 mmu-mir-218-2 mmu-mir-219a-1 mmu-mir-219c mmu-mir-21a mmu-mir-22 mmu-mir-223 mmu-mir-23a mmu-mir-23b mmu-mir-24-1 mmu-mir-24-2 mmu-mir-25 mmu-mir-26a-1 mmu-mir-26a-2 mmu-mir-26b mmu-mir-27a mmu-mir-27b mmu-mir-2861 mmu-mir-28a mmu-mir-290b mmu-mir-292b mmu-mir-299b mmu-mir-29a
mmu-mir-29b-1 mmu-mir-29b-2 mmu-mir-29c mmu-mir-300 mmu-mir-301a mmu-mir-3057 mmu-mir-3058 mmu-mir-3059 mmu-mir-3060 mmu-mir-3061 mmu-mir-3062 mmu-mir-3064 mmu-mir-3065 mmu-mir-3066 mmu-mir-3067 mmu-mir-3068 mmu-mir-3069 mmu-mir-3071 mmu-mir-3073a mmu-mir-3073b mmu-mir-3074-1 mmu-mir-3074-2 mmu-mir-3075 mmu-mir-3076 mmu-mir-3077
mmu-mir-3079 mmu-mir-3081 mmu-mir-3082 mmu-mir-3083b mmu-mir-3084-1 mmu-mir-3084-2 mmu-mir-3086 mmu-mir-3087 mmu-mir-3089 mmu-mir-3091 mmu-mir-3092 mmu-mir-3094 mmu-mir-3095 mmu-mir-3098 mmu-mir-3099 mmu-mir-30a mmu-mir-30c-1 mmu-mir-30c-2 mmu-mir-30d mmu-mir-30e mmu-mir-31 mmu-mir-3101 mmu-mir-3102 mmu-mir-3103 mmu-mir-3104
mmu-mir-3105 mmu-mir-3109 mmu-mir-3112 mmu-mir-3113 mmu-mir-32 mmu-mir-320 mmu-mir-322 mmu-mir-324 mmu-mir-326 mmu-mir-33 mmu-mir-331 mmu-mir-335 mmu-mir-338 mmu-mir-339 mmu-mir-340 mmu-mir-342 mmu-mir-343 mmu-mir-345 mmu-mir-3473a mmu-mir-3473c mmu-mir-3473d mmu-mir-3473e mmu-mir-3473f mmu-mir-3473g mmu-mir-3474
mmu-mir-350 mmu-mir-351 mmu-mir-3535 mmu-mir-3547 mmu-mir-3569 mmu-mir-3572 mmu-mir-361 mmu-mir-3618 mmu-mir-362 mmu-mir-3620 mmu-mir-365-2 mmu-mir-375 mmu-mir-376a mmu-mir-376b mmu-mir-376c mmu-mir-378a mmu-mir-3960 mmu-mir-3965 mmu-mir-3966 mmu-mir-3967 mmu-mir-3968 mmu-mir-3969 mmu-mir-3971 mmu-mir-423 mmu-mir-425
mmu-mir-449a mmu-mir-449b mmu-mir-449c mmu-mir-455 mmu-mir-466i mmu-mir-467h mmu-mir-483 mmu-mir-484 mmu-mir-486a mmu-mir-491 mmu-mir-494 mmu-mir-495 mmu-mir-497a mmu-mir-497b mmu-mir-499 mmu-mir-500 mmu-mir-501 mmu-mir-503 mmu-mir-5046 mmu-mir-505 mmu-mir-5100 mmu-mir-5103 mmu-mir-5104b mmu-mir-5107 mmu-mir-511
mmu-mir-5110 mmu-mir-5112 mmu-mir-5113 mmu-mir-5114 mmu-mir-5116 mmu-mir-5118 mmu-mir-5121 mmu-mir-5122 mmu-mir-5123 mmu-mir-5124a mmu-mir-5125 mmu-mir-5128 mmu-mir-5129 mmu-mir-5130 mmu-mir-5131 mmu-mir-5132 mmu-mir-5133 mmu-mir-5134 mmu-mir-5135 mmu-mir-5136 mmu-mir-532 mmu-mir-543 mmu-mir-546 mmu-mir-5615-1 mmu-mir-5616
mmu-mir-5617 mmu-mir-5618 mmu-mir-5619 mmu-mir-5620 mmu-mir-5621 mmu-mir-5622 mmu-mir-5623 mmu-mir-5624 mmu-mir-5625 mmu-mir-5627 mmu-mir-568 mmu-mir-5709 mmu-mir-5710 mmu-mir-574 mmu-mir-615 mmu-mir-6236 mmu-mir-6239 mmu-mir-6344 mmu-mir-6345 mmu-mir-6348 mmu-mir-6349 mmu-mir-6352 mmu-mir-6353 mmu-mir-6358 mmu-mir-6359
mmu-mir-6364 mmu-mir-6366 mmu-mir-6367 mmu-mir-6369 mmu-mir-6371 mmu-mir-6372 mmu-mir-6374 mmu-mir-6376 mmu-mir-6377 mmu-mir-6386 mmu-mir-6387 mmu-mir-6391 mmu-mir-6392 mmu-mir-6394 mmu-mir-6396 mmu-mir-6397 mmu-mir-6398 mmu-mir-6399 mmu-mir-6400 mmu-mir-6402 mmu-mir-6403 mmu-mir-6404 mmu-mir-6407 mmu-mir-6410 mmu-mir-6414
mmu-mir-6415 mmu-mir-6416 mmu-mir-6417 mmu-mir-6418 mmu-mir-6516 mmu-mir-652 mmu-mir-6537 mmu-mir-6538 mmu-mir-6539 mmu-mir-654 mmu-mir-6540 mmu-mir-6541 mmu-mir-6546 mmu-mir-664 mmu-mir-666 mmu-mir-667 mmu-mir-670 mmu-mir-671 mmu-mir-6715 mmu-mir-674 mmu-mir-676 mmu-mir-6769b mmu-mir-677 mmu-mir-678 mmu-mir-679
mmu-mir-681 mmu-mir-684-2 mmu-mir-686 mmu-mir-687 mmu-mir-688 mmu-mir-6897 mmu-mir-6898 mmu-mir-6899 mmu-mir-6900 mmu-mir-6901 mmu-mir-6902 mmu-mir-6903 mmu-mir-6904 mmu-mir-6905 mmu-mir-6907 mmu-mir-6908 mmu-mir-6910 mmu-mir-6911 mmu-mir-6912 mmu-mir-6913 mmu-mir-6914 mmu-mir-6915 mmu-mir-6916 mmu-mir-6917 mmu-mir-6918
mmu-mir-6919 mmu-mir-692-1 mmu-mir-6920 mmu-mir-6921 mmu-mir-6922 mmu-mir-6924 mmu-mir-6925 mmu-mir-6926 mmu-mir-6928 mmu-mir-6929 mmu-mir-693 mmu-mir-6930 mmu-mir-6931 mmu-mir-6933 mmu-mir-6934 mmu-mir-6935 mmu-mir-6936 mmu-mir-6937 mmu-mir-6938 mmu-mir-6942 mmu-mir-6943 mmu-mir-6944 mmu-mir-6945 mmu-mir-6946 mmu-mir-6947
mmu-mir-6948 mmu-mir-695 mmu-mir-6950 mmu-mir-6951 mmu-mir-6952 mmu-mir-6953 mmu-mir-6954 mmu-mir-6955 mmu-mir-6956 mmu-mir-6958 mmu-mir-6959 mmu-mir-6960 mmu-mir-6962 mmu-mir-6963 mmu-mir-6964 mmu-mir-6965 mmu-mir-6966 mmu-mir-6967-1 mmu-mir-6967-2 mmu-mir-6968 mmu-mir-6969 mmu-mir-697 mmu-mir-6970 mmu-mir-6971 mmu-mir-6972
mmu-mir-6973a mmu-mir-6973b mmu-mir-6975 mmu-mir-6976 mmu-mir-6977 mmu-mir-6978 mmu-mir-6979 mmu-mir-698 mmu-mir-6980 mmu-mir-6981 mmu-mir-6982 mmu-mir-6984 mmu-mir-6985 mmu-mir-6986 mmu-mir-6987 mmu-mir-6988 mmu-mir-6989 mmu-mir-6990 mmu-mir-6991 mmu-mir-6992 mmu-mir-6993 mmu-mir-6994 mmu-mir-6995 mmu-mir-6996 mmu-mir-6997
mmu-mir-6998 mmu-mir-6999 mmu-mir-700 mmu-mir-7000 mmu-mir-7001 mmu-mir-7002 mmu-mir-7003 mmu-mir-7004 mmu-mir-7005 mmu-mir-7007 mmu-mir-7008 mmu-mir-7009 mmu-mir-701 mmu-mir-7010 mmu-mir-7011 mmu-mir-7012 mmu-mir-7013 mmu-mir-7015 mmu-mir-7016 mmu-mir-7017 mmu-mir-7018 mmu-mir-7019 mmu-mir-702 mmu-mir-7020 mmu-mir-7021
mmu-mir-7022 mmu-mir-7024 mmu-mir-7026 mmu-mir-7028 mmu-mir-7029 mmu-mir-7030 mmu-mir-7031 mmu-mir-7032 mmu-mir-7033 mmu-mir-7034 mmu-mir-7035 mmu-mir-7036a mmu-mir-7036b mmu-mir-7037 mmu-mir-7038 mmu-mir-7039 mmu-mir-704 mmu-mir-7040 mmu-mir-7041 mmu-mir-7042 mmu-mir-7043 mmu-mir-7045 mmu-mir-7046 mmu-mir-7047 mmu-mir-7048
mmu-mir-7049 mmu-mir-705 mmu-mir-7050 mmu-mir-7051 mmu-mir-7052 mmu-mir-7053 mmu-mir-7054 mmu-mir-7055 mmu-mir-7057 mmu-mir-7059 mmu-mir-706 mmu-mir-7060 mmu-mir-7061 mmu-mir-7062 mmu-mir-7063 mmu-mir-7064 mmu-mir-7065 mmu-mir-7067 mmu-mir-7068 mmu-mir-7069 mmu-mir-707 mmu-mir-7070 mmu-mir-7071 mmu-mir-7072 mmu-mir-7073
mmu-mir-7074 mmu-mir-7075 mmu-mir-7076 mmu-mir-7077 mmu-mir-7078 mmu-mir-7079 mmu-mir-708 mmu-mir-7080 mmu-mir-7081 mmu-mir-7082 mmu-mir-7083 mmu-mir-7084 mmu-mir-7085 mmu-mir-7087 mmu-mir-7088 mmu-mir-7089 mmu-mir-709 mmu-mir-7090 mmu-mir-7091 mmu-mir-7092 mmu-mir-7093 mmu-mir-7115 mmu-mir-7116 mmu-mir-7117 mmu-mir-7118
mmu-mir-7119 mmu-mir-713 mmu-mir-718 mmu-mir-719 mmu-mir-721 mmu-mir-7212 mmu-mir-7213 mmu-mir-7214 mmu-mir-7219 mmu-mir-7220 mmu-mir-7222 mmu-mir-7224 mmu-mir-7225 mmu-mir-7226 mmu-mir-7227 mmu-mir-7235 mmu-mir-7236 mmu-mir-7237 mmu-mir-7240 mmu-mir-7243 mmu-mir-744 mmu-mir-7578 mmu-mir-760 mmu-mir-761 mmu-mir-762
mmu-mir-7646 mmu-mir-7647 mmu-mir-7648 mmu-mir-7650 mmu-mir-7651 mmu-mir-7652 mmu-mir-7653 mmu-mir-7654 mmu-mir-7655 mmu-mir-7657 mmu-mir-7658 mmu-mir-7659 mmu-mir-7661 mmu-mir-7662 mmu-mir-7663 mmu-mir-7664 mmu-mir-7665 mmu-mir-7666 mmu-mir-7667 mmu-mir-7668 mmu-mir-7669 mmu-mir-7670 mmu-mir-7671 mmu-mir-7672 mmu-mir-7674
mmu-mir-7675 mmu-mir-7676-1 mmu-mir-7676-2 mmu-mir-7677 mmu-mir-7678 mmu-mir-7679 mmu-mir-7680 mmu-mir-7681 mmu-mir-7682 mmu-mir-7683 mmu-mir-7684 mmu-mir-7687 mmu-mir-7688 mmu-mir-7a-1 mmu-mir-7b mmu-mir-8092 mmu-mir-8093 mmu-mir-8094 mmu-mir-8096 mmu-mir-8097 mmu-mir-8098 mmu-mir-8099-1 mmu-mir-8101 mmu-mir-8102 mmu-mir-8103
mmu-mir-8104 mmu-mir-8105 mmu-mir-8106 mmu-mir-8107 mmu-mir-8108 mmu-mir-8109 mmu-mir-8110 mmu-mir-8111 mmu-mir-8112 mmu-mir-8113 mmu-mir-8114 mmu-mir-8115 mmu-mir-8116 mmu-mir-8118 mmu-mir-8119 mmu-mir-8120 mmu-mir-872 mmu-mir-877 mmu-mir-9-3 mmu-mir-92a-1 mmu-mir-92b mmu-mir-93 mmu-mir-96 mmu-mir-9718 mmu-mir-9769
mmu-mir-98 mmu-mir-99b
